# Paget disease of bone

Organism: Saccharomyces cerevisiae S288C
Source: Alliance of Genome Resources disease annotations
Evidence codes: IEA electronic annotation

A bone formation disease that has material basis in hyperactive osteoclast which results in abnormal osteoblast bone formation located in skull, located in pelvis, located in vertebral column, located in set of limbs.

Associated genes (1):
- CDC48 (AAA family ATPase CDC48): implicated via orthology, IEA based on VCP (Hsa)

Further genes annotated to more specific terms (3):
NOP13, RPT6, HRP1

Identifier: DOID:5408
Synonyms: osseous Paget's disease; osteitis deformans; Paget's bone disease; Paget's disease of bone; Paget disease, bone; Paget disease of bone, familial
Parent terms: is a hyperostosis
Child terms with annotated genes: inclusion body myopathy with Paget disease of bone and frontotemporal dementia (4)
